# allatostatin A neuron

Organism: Drosophila melanogaster
Source: Alliance of Genome Resources curated wild-type expression

Any neuron (FBbt:00005106) that is capable of some peptide hormone secretion (GO:0030072) and expresses AstA (FBgn0015591).

Genes expressed here (1):
- AstA (Allatostatin A): (pupal stage, in situ reporter) PMID:30799245; (larval stage, in situ reporter) PMID:30799245; 1 more

Further genes annotated to more specific terms (7):
tim Clk TrpA1 AstC cyc FMRFa per

Identifier: FBbt:00048142
Synonyms: AstA; AstA neuron
Parent terms: is a peptidergic neuron; is a neurosecretory neuron
Child terms with annotated genes: adult LP neuron (8); adult allatostatin A neuron of superior lateral protocerebrum (1)
